Organism: Caenorhabditis elegans
Source: Alliance of Genome Resources disease annotations
Evidence codes: IEA electronic annotation

Associated genes (1):
- vab-3 (Paired box protein 6 homolog): implicated via orthology, IEA based on Pax6 (Mmu)

Further genes annotated to more specific terms (1):
ZC250.2

Disease: Peters anomaly
A corneal disease characterized by a central corneal leukoma and absence of the posterior corneal stroma and Descemet membrane that has material basis in mutation in the PAX6 gene on chromosome 11p13, the PITX2 gene on chromosome 4q25, the CYP1B1 gene on chromosome 2p22.2, or the FOXC1 gene on chromosome 6p25.3.
Identifier: DOID:0060673
Parent terms: is a anterior segment dysgenesis 5; is a Corneal Opacity
Child terms with annotated genes: Peters plus syndrome (1)
